Organism: Saccharomyces cerevisiae S288C
Source: Gene Ontology annotations
Aspect: molecular function
Evidence codes: IBA biological aspect of ancestor; IEA electronic annotation; IMP mutant phenotype; RCA reviewed computational analysis

Genes annotated directly (2):
- RMA1: enables, IBA
- FOL3: enables, IMP PMID:11731153; IEA; IBA; RCA (part of chorismate metabolic process; occurs in cytosol; has input 7,8-dihydropteroate; has input L-glutamate(1-); has input ATP(4-)); 4 more

GO term: dihydrofolate synthase activity
Catalysis of the reaction: ATP + dihydropterate + L-glutamate = ADP + phosphate + dihydrofolate.
Identifier: GO:0008841
Parent terms: is a acid-amino acid ligase activity
